Organism: Escherichia coli K-12
Source: Gene Ontology annotations
Aspect: molecular function
Evidence codes: IBA biological aspect of ancestor; IDA direct assay

Genes annotated directly (1):
- ccp: enables, IDA PMID:28696311; IBA

GO term: cytochrome-c peroxidase activity
Catalysis of the reaction: 2 ferrocytochrome c + H2O2 = 2 ferricytochrome c + 2 H2O.
Identifier: GO:0004130
Parent terms: is a peroxidase activity
